# Tmem18

Organism: Mus musculus
Source: miEAA, NPInter mature

microRNAs (5):
- mmu-miR-133a-3p
- mmu-miR-29b-1-5p
- mmu-miR-302b-3p
- mmu-miR-302c-3p
- mmu-miR-410-3p
